Set: PMC7224363 F1
Species: Homo sapiens
Database: Enrichr library PFOCR Pathways 2023
Study: PMC7224363
Set type: genes read from a pathway figure of a published paper
Resource: https://pfocr.wikipathways.org/

Genes (9):
- FAS (Fas cell surface death receptor)
- BAP1 (BRCA1 associated deubiquitinase 1)
- LRP6 (LDL receptor related protein 6)
- GPX4 (glutathione peroxidase 4)
- APC (APC regulator of Wnt signaling pathway)
- TAFAZZIN (tafazzin, phospholipid-lysophospholipid transacylase)
- FZD4 (frizzled class receptor 4)
- AXIN1 (axin 1)
- HMGCR (3-hydroxy-3-methylglutaryl-CoA reductase)
